Organism: Homo sapiens
Source: Enrichr library DisGeNET
Set type: genes associated with a disease
Resource: https://www.disgenet.org

Genes (34):
- GDNF (glial cell derived neurotrophic factor)
- PXMP2 (peroxisomal membrane protein 2)
- RNMT (RNA guanine-7 methyltransferase)
- NGF (nerve growth factor)
- CNTN2 (contactin 2)
- CLDN5 (claudin 5)
- CD1E (CD1e molecule)
- CSF2 (colony stimulating factor 2)
- MMP7 (matrix metallopeptidase 7)
- MMP9 (matrix metallopeptidase 9)
- CTLA4 (cytotoxic T-lymphocyte associated protein 4)
- CD59 (CD59 molecule (CD59 blood group))
- TNFSF13B (TNF superfamily member 13b)
- MPZ (myelin protein zero)
- NFASC (neurofascin)
- LAMC2 (laminin subunit gamma 2)
- OCLN (occludin)
- HLA-A (major histocompatibility complex, class I, A)
- LIF (LIF interleukin 6 family cytokine)
- TRBV20OR9-2 (T cell receptor beta variable 20/OR9-2 (non-functional))
- IL6 (interleukin 6)
- PTGS2 (prostaglandin-endoperoxide synthase 2)
- GJB1 (gap junction protein beta 1)
- CD80 (CD80 molecule)
- MT-CO2 (mitochondrially encoded cytochrome c oxidase II)
- MMP3 (matrix metallopeptidase 3)
- CD28 (CD28 molecule)
- SH2D2A (SH2 domain containing 2A)
- MMP2 (matrix metallopeptidase 2)
- CST3 (cystatin C)
- PMP22 (peripheral myelin protein 22)
- GLDN (gliomedin)
- HPRT1 (hypoxanthine phosphoribosyltransferase 1)
- CD86 (CD86 molecule)

Set: Polyradiculoneuropathy, Chronic Inflammatory Demyelinating
